# cellular component (GO:0005575)

Organism: Mus musculus
Source: miEAA, GO Annotations indirect mature

microRNAs (542):
mmu-let-7a-5p, mmu-let-7b-5p, mmu-let-7c-5p, mmu-let-7d-5p, mmu-let-7e-5p, mmu-let-7f-5p, mmu-let-7g-5p, mmu-let-7i-5p, mmu-miR-101a-3p, mmu-miR-101b-3p, mmu-miR-101c, mmu-miR-103-3p, mmu-miR-105, mmu-miR-106a-5p, mmu-miR-106b-5p, mmu-miR-107-3p, mmu-miR-10a-5p, mmu-miR-10b-5p, mmu-miR-1187, mmu-miR-1188-5p, mmu-miR-1190, mmu-miR-1191a, mmu-miR-1192, mmu-miR-1193-5p, mmu-miR-1194,
mmu-miR-1195, mmu-miR-1198-5p, mmu-miR-1199-5p, mmu-miR-122-5p, mmu-miR-1224-5p, mmu-miR-124-3p, mmu-miR-1251-5p, mmu-miR-125a-3p, mmu-miR-125a-5p, mmu-miR-125b-2-3p, mmu-miR-125b-5p, mmu-miR-1264-3p, mmu-miR-1264-5p, mmu-miR-126a-5p, mmu-miR-128-3p, mmu-miR-129-1-3p, mmu-miR-129-2-3p, mmu-miR-129-5p, mmu-miR-1298-5p, mmu-miR-1306-5p, mmu-miR-132-3p, mmu-miR-134-5p, mmu-miR-136-5p, mmu-miR-139-5p, mmu-miR-140-5p,
mmu-miR-141-3p, mmu-miR-142a-5p, mmu-miR-143-3p, mmu-miR-144-3p, mmu-miR-146a-3p, mmu-miR-149-5p, mmu-miR-150-5p, mmu-miR-151-3p, mmu-miR-155-5p, mmu-miR-15a-5p, mmu-miR-15b-5p, mmu-miR-16-5p, mmu-miR-17-5p, mmu-miR-181a-5p, mmu-miR-181b-5p, mmu-miR-181c-5p, mmu-miR-181d-5p, mmu-miR-182-5p, mmu-miR-183-5p, mmu-miR-1839-5p, mmu-miR-1843b-3p, mmu-miR-185-5p, mmu-miR-186-5p, mmu-miR-187-3p, mmu-miR-188-3p,
mmu-miR-188-5p, mmu-miR-1892, mmu-miR-1894-3p, mmu-miR-1894-5p, mmu-miR-1896, mmu-miR-1897-3p, mmu-miR-1897-5p, mmu-miR-18a-5p, mmu-miR-18b-5p, mmu-miR-1903, mmu-miR-1904, mmu-miR-1906, mmu-miR-1907, mmu-miR-190a-5p, mmu-miR-190b-5p, mmu-miR-1912-3p, mmu-miR-192-5p, mmu-miR-1927, mmu-miR-1929-5p, mmu-miR-1930-5p, mmu-miR-1933-3p, mmu-miR-1936, mmu-miR-194-5p, mmu-miR-1941-3p, mmu-miR-1942,
mmu-miR-1943-5p, mmu-miR-1946a, mmu-miR-1946b, mmu-miR-1948-3p, mmu-miR-1949, mmu-miR-1950, mmu-miR-1951, mmu-miR-1952, mmu-miR-1953, mmu-miR-1954, mmu-miR-1955-3p, mmu-miR-1956, mmu-miR-1958, mmu-miR-195a-5p, mmu-miR-1961, mmu-miR-1964-5p, mmu-miR-1966-5p, mmu-miR-1967, mmu-miR-1969, mmu-miR-196a-5p, mmu-miR-196b-5p, mmu-miR-1970, mmu-miR-1971, mmu-miR-1981-5p, mmu-miR-1983,
mmu-miR-199a-3p, mmu-miR-199b-3p, mmu-miR-19a-3p, mmu-miR-19b-3p, mmu-miR-1a-3p, mmu-miR-1b-3p, mmu-miR-1b-5p, mmu-miR-200a-3p, mmu-miR-200b-3p, mmu-miR-200c-3p, mmu-miR-201-5p, mmu-miR-202-3p, mmu-miR-202-5p, mmu-miR-204-5p, mmu-miR-206-3p, mmu-miR-207, mmu-miR-208a-5p, mmu-miR-20a-5p, mmu-miR-20b-5p, mmu-miR-210-3p, mmu-miR-211-5p, mmu-miR-212-3p, mmu-miR-212-5p, mmu-miR-2136, mmu-miR-214-3p,
mmu-miR-215-5p, mmu-miR-216a-5p, mmu-miR-216b-5p, mmu-miR-2183, mmu-miR-22-3p, mmu-miR-223-3p, mmu-miR-224-5p, mmu-miR-23a-3p, mmu-miR-23b-3p, mmu-miR-24-3p, mmu-miR-25-3p, mmu-miR-26a-5p, mmu-miR-26b-5p, mmu-miR-27a-3p, mmu-miR-27b-3p, mmu-miR-28b, mmu-miR-28c, mmu-miR-290a-5p, mmu-miR-291a-3p, mmu-miR-291a-5p, mmu-miR-291b-5p, mmu-miR-292a-5p, mmu-miR-292b-5p, mmu-miR-294-3p, mmu-miR-294-5p,
mmu-miR-295-3p, mmu-miR-295-5p, mmu-miR-296-5p, mmu-miR-297a-3p, mmu-miR-297a-5p, mmu-miR-297b-3p, mmu-miR-297b-5p, mmu-miR-297c-3p, mmu-miR-297c-5p, mmu-miR-298-5p, mmu-miR-299a-3p, mmu-miR-29a-3p, mmu-miR-29b-3p, mmu-miR-29c-3p, mmu-miR-300-3p, mmu-miR-301b-3p, mmu-miR-302a-3p, mmu-miR-302b-3p, mmu-miR-302c-3p, mmu-miR-302d-3p, mmu-miR-3057-3p, mmu-miR-3057-5p, mmu-miR-3058-5p, mmu-miR-3059-5p, mmu-miR-3060-3p,
mmu-miR-3062-5p, mmu-miR-3064-5p, mmu-miR-3065-5p, mmu-miR-3066-5p, mmu-miR-3067-5p, mmu-miR-3068-5p, mmu-miR-3069-3p, mmu-miR-3071-5p, mmu-miR-3072-3p, mmu-miR-3073a-5p, mmu-miR-3074-1-3p, mmu-miR-3074-2-3p, mmu-miR-3074-5p, mmu-miR-3075-5p, mmu-miR-3077-3p, mmu-miR-3078-5p, mmu-miR-3079-3p, mmu-miR-3079-5p, mmu-miR-3082-3p, mmu-miR-3082-5p, mmu-miR-3083-5p, mmu-miR-3085-3p, mmu-miR-3087-3p, mmu-miR-3088-3p, mmu-miR-3089-5p,
mmu-miR-3090-3p, mmu-miR-3092-3p, mmu-miR-3093-5p, mmu-miR-3094-5p, mmu-miR-3095-3p, mmu-miR-3095-5p, mmu-miR-3097-3p, mmu-miR-3097-5p, mmu-miR-3098-5p, mmu-miR-3099-3p, mmu-miR-30a-5p, mmu-miR-30b-5p, mmu-miR-30c-5p, mmu-miR-30d-5p, mmu-miR-30e-5p, mmu-miR-3100-3p, mmu-miR-3100-5p, mmu-miR-3102-3p, mmu-miR-3102-5p, mmu-miR-3103-3p, mmu-miR-3104-3p, mmu-miR-3104-5p, mmu-miR-3105-5p, mmu-miR-3106-5p, mmu-miR-3108-5p,
mmu-miR-3110-5p, mmu-miR-3113-5p, mmu-miR-32-5p, mmu-miR-320-3p, mmu-miR-322-5p, mmu-miR-323-3p, mmu-miR-323-5p, mmu-miR-324-3p, mmu-miR-325-3p, mmu-miR-326-3p, mmu-miR-327, mmu-miR-328-3p, mmu-miR-329-3p, mmu-miR-330-5p, mmu-miR-331-3p, mmu-miR-335-3p, mmu-miR-337-3p, mmu-miR-338-3p, mmu-miR-338-5p, mmu-miR-339-5p, mmu-miR-340-5p, mmu-miR-342-3p, mmu-miR-343, mmu-miR-344-3p, mmu-miR-344b-3p,
mmu-miR-344c-3p, mmu-miR-344d-3p, mmu-miR-344e-3p, mmu-miR-344f-3p, mmu-miR-344f-5p, mmu-miR-345-3p, mmu-miR-345-5p, mmu-miR-3470a, mmu-miR-3470b, mmu-miR-3471, mmu-miR-3472, mmu-miR-3473a, mmu-miR-3473b, mmu-miR-3473c, mmu-miR-3473d, mmu-miR-3474, mmu-miR-34a-5p, mmu-miR-34b-3p, mmu-miR-34b-5p, mmu-miR-34c-5p, mmu-miR-350-3p, mmu-miR-351-5p, mmu-miR-3552, mmu-miR-3572-3p, mmu-miR-362-3p,
mmu-miR-362-5p, mmu-miR-363-3p, mmu-miR-363-5p, mmu-miR-365-3p, mmu-miR-367-3p, mmu-miR-369-3p, mmu-miR-374b-5p, mmu-miR-374c-5p, mmu-miR-376b-3p, mmu-miR-376c-3p, mmu-miR-377-3p, mmu-miR-378b, mmu-miR-379-5p, mmu-miR-380-5p, mmu-miR-381-3p, mmu-miR-382-5p, mmu-miR-383-5p, mmu-miR-384-3p, mmu-miR-384-5p, mmu-miR-3961, mmu-miR-3963, mmu-miR-3964, mmu-miR-3967, mmu-miR-3968, mmu-miR-3969,
mmu-miR-3970, mmu-miR-3971, mmu-miR-409-3p, mmu-miR-410-3p, mmu-miR-411-5p, mmu-miR-412-3p, mmu-miR-412-5p, mmu-miR-421-3p, mmu-miR-425-5p, mmu-miR-429-3p, mmu-miR-431-5p, mmu-miR-432, mmu-miR-433-3p, mmu-miR-434-3p, mmu-miR-449a-5p, mmu-miR-449b, mmu-miR-449c-5p, mmu-miR-450b-3p, mmu-miR-450b-5p, mmu-miR-451a, mmu-miR-452-3p, mmu-miR-453, mmu-miR-463-3p, mmu-miR-465a-3p, mmu-miR-465a-5p,
mmu-miR-465b-3p, mmu-miR-465b-5p, mmu-miR-465c-3p, mmu-miR-465c-5p, mmu-miR-466a-3p, mmu-miR-466a-5p, mmu-miR-466b-3p, mmu-miR-466c-3p, mmu-miR-466d-3p, mmu-miR-466d-5p, mmu-miR-466e-3p, mmu-miR-466e-5p, mmu-miR-466f, mmu-miR-466f-3p, mmu-miR-466f-5p, mmu-miR-466g, mmu-miR-466h-3p, mmu-miR-466h-5p, mmu-miR-466i-3p, mmu-miR-466i-5p, mmu-miR-466j, mmu-miR-466k, mmu-miR-466l-3p, mmu-miR-466l-5p, mmu-miR-466m-3p,
mmu-miR-466m-5p, mmu-miR-466n-3p, mmu-miR-466n-5p, mmu-miR-466o-3p, mmu-miR-466p-3p, mmu-miR-466p-5p, mmu-miR-466q, mmu-miR-467b-3p, mmu-miR-467c-3p, mmu-miR-467d-3p, mmu-miR-467e-3p, mmu-miR-467f, mmu-miR-467g, mmu-miR-470-5p, mmu-miR-471-3p, mmu-miR-471-5p, mmu-miR-486a-5p, mmu-miR-486b-5p, mmu-miR-488-3p, mmu-miR-489-3p, mmu-miR-490-3p, mmu-miR-490-5p, mmu-miR-491-5p, mmu-miR-493-3p, mmu-miR-494-3p,
mmu-miR-495-3p, mmu-miR-497a-5p, mmu-miR-500-3p, mmu-miR-501-3p, mmu-miR-503-5p, mmu-miR-5046, mmu-miR-505-3p, mmu-miR-509-5p, mmu-miR-5098, mmu-miR-5099, mmu-miR-5101, mmu-miR-5106, mmu-miR-5107-5p, mmu-miR-511-3p, mmu-miR-511-5p, mmu-miR-5110, mmu-miR-5113, mmu-miR-5114, mmu-miR-5116, mmu-miR-5119, mmu-miR-5120, mmu-miR-5121, mmu-miR-5123, mmu-miR-5125, mmu-miR-5127,
mmu-miR-5129-5p, mmu-miR-5130, mmu-miR-5133, mmu-miR-5135, mmu-miR-532-3p, mmu-miR-532-5p, mmu-miR-539-3p, mmu-miR-539-5p, mmu-miR-540-3p, mmu-miR-541-5p, mmu-miR-542-3p, mmu-miR-543-3p, mmu-miR-544-3p, mmu-miR-544-5p, mmu-miR-546, mmu-miR-547-3p, mmu-miR-568, mmu-miR-574-5p, mmu-miR-582-3p, mmu-miR-590-3p, mmu-miR-592-5p, mmu-miR-653-5p, mmu-miR-654-5p, mmu-miR-664-3p, mmu-miR-665-3p,
mmu-miR-667-3p, mmu-miR-669a-3-3p, mmu-miR-669a-3p, mmu-miR-669a-5p, mmu-miR-669b-5p, mmu-miR-669c-3p, mmu-miR-669d-5p, mmu-miR-669e-5p, mmu-miR-669f-3p, mmu-miR-669f-5p, mmu-miR-669g, mmu-miR-669h-3p, mmu-miR-669h-5p, mmu-miR-669k-3p, mmu-miR-669l-5p, mmu-miR-669m-3p, mmu-miR-669m-5p, mmu-miR-669n, mmu-miR-669o-3p, mmu-miR-669p-3p, mmu-miR-669p-5p, mmu-miR-670-5p, mmu-miR-672-3p, mmu-miR-673-5p, mmu-miR-674-5p,
mmu-miR-675-3p, mmu-miR-677-5p, mmu-miR-681, mmu-miR-682, mmu-miR-683, mmu-miR-686, mmu-miR-691, mmu-miR-692, mmu-miR-693-3p, mmu-miR-693-5p, mmu-miR-694, mmu-miR-695, mmu-miR-6951-3p, mmu-miR-6955-3p, mmu-miR-696, mmu-miR-697, mmu-miR-6970-3p, mmu-miR-7007-3p, mmu-miR-702-3p, mmu-miR-703, mmu-miR-705, mmu-miR-706, mmu-miR-709, mmu-miR-710, mmu-miR-711,
mmu-miR-7116-3p, mmu-miR-712-5p, mmu-miR-713, mmu-miR-717, mmu-miR-7212-3p, mmu-miR-7213-3p, mmu-miR-7231-3p, mmu-miR-741-3p, mmu-miR-742-3p, mmu-miR-743a-3p, mmu-miR-743b-3p, mmu-miR-758-3p, mmu-miR-759, mmu-miR-760-3p, mmu-miR-760-5p, mmu-miR-761, mmu-miR-762, mmu-miR-764-5p, mmu-miR-770-3p, mmu-miR-7a-5p, mmu-miR-7b-5p, mmu-miR-802-5p, mmu-miR-804, mmu-miR-8118, mmu-miR-871-5p,
mmu-miR-872-3p, mmu-miR-875-3p, mmu-miR-875-5p, mmu-miR-876-3p, mmu-miR-876-5p, mmu-miR-881-3p, mmu-miR-882, mmu-miR-883a-3p, mmu-miR-883a-5p, mmu-miR-883b-3p, mmu-miR-9-5p, mmu-miR-92a-3p, mmu-miR-92b-3p, mmu-miR-93-5p, mmu-miR-96-5p, mmu-miR-9768-3p, mmu-miR-98-5p
